Organism: Mus musculus
Source: MouseCyc, ConsensusPathDB

Genes (2):
Shmt1, Shmt2

Pathway: glycine biosynthesis I
